# O-phospho-L-serine:2-oxoglutarate transaminase activity

Organism: Mus musculus
Source: Gene Ontology annotations
Aspect: molecular function
Evidence codes: IBA biological aspect of ancestor; IEA electronic annotation; IMP mutant phenotype; ISO sequence orthology; ISS sequence or structural similarity

Catalysis of the reaction: O-phospho-L-serine + 2-oxoglutarate = 3-phosphonooxypyruvate + L-glutamate.

Genes annotated directly (1):
- Psat1 (phosphoserine aminotransferase 1): enables, IMP (part of L-serine biosynthetic process) PMID:27476977; IEA; ISS; IBA; 1 more

Identifier: GO:0004648
Synonyms: O-phospho-L-serine:2-oxoglutarate aminotransferase activity
Parent terms: is a transaminase activity
